# hematopoietic or lymphoid organ development

Organism: Mus musculus
Source: miEAA, miRPathDB GO Biological process mature

microRNAs (3):
- mmu-miR-135a-5p
- mmu-miR-135b-5p
- mmu-miR-3078-5p
